Organism: Pseudomonas aeruginosa PAO1
Source: Gene Ontology annotations
Aspect: biological process
Evidence codes: IEA electronic annotation; IMP mutant phenotype

Genes annotated directly (2):
- aer: involved in, IMP PMID:14987771; IEA
- aer2: involved in, IMP PMID:14987771

GO term: positive aerotaxis
The directed movement of a motile cell or organism towards a higher concentration of environmental oxygen.
Identifier: GO:0052131
Parent terms: is a aerotaxis; is a positive chemotaxis; is a positive energy taxis
